# response to Thyroid stimulating hormone

Organism: Mus musculus
Source: Gene Ontology annotations
Aspect: biological process
Evidence codes: IEA electronic annotation

Any process that results in a change in state or activity of a cell or an organism (in terms of movement, secretion, enzyme production, gene expression, etc.) as a result of a Thyroid stimulating hormone stimulus.

Genes annotated directly (1):
- F7 (coagulation factor VII): involved in, IEA

Further genes annotated to more specific terms (3):
- Rplp0 (ribosomal protein lateral stalk subunit P0)
- Slc5a5 (solute carrier family 5 (sodium iodide symporter), member 5)
- Tifab (TRAF-interacting protein with forkhead-associated domain, family member B)

Identifier: GO:1904400
Parent terms: is a response to glycoprotein
Child terms with annotated genes: cellular response to Thyroid stimulating hormone (3)
